Organism: Homo sapiens
Source: Harmonizome
Statements describing functions of genes distilled from biomedical publications

## ethacrynic
Genes: EP300, HIF1A

## phe1816
Genes: F8, F9

## bop1
block of proliferation 1.  (NCBI Entrez Gene Database, 23246)
Genes: BOP1, PES1, WDR12

## p05659
Genes: GSTM1, GSTT1

## p3a
Genes: COMT, DRD4

## myomir206
Genes: HMGB3, MIR206

## proenkephalin
Genes: PDYN, PENK

## sp17
Genes: CCDC54, CTAG1B, MAGEC1, SPA17

## sae2
Genes: MYC, SAE1, SUMO1, UBA2, UBE2I

## norethindrone
Genes: CYP2C19, CYP2C9, CYP3A4

## s304e
Genes: CXCR3, CXCR4

## trypanosomiasis
A parasitic protozoa infectious disease that involves infection caused by parasitic protozoan of the genus Trypanosoma in animals and humans. (Human Disease Ontology, DOID_10113)
Genes: APOL1, CXCL10

## sacroiliitis
Genes: CRP, HLA-B, HLA-G, IL23R, MEFV

## dupuytren
Genes: COL1A1, EGF, HLA-DRB1, KLF6

## tricellular
Genes: LSR, MARVELD2

## mnk12
Genes: IFNG, MKNK1, MKNK2

## bis
Genes: BAG3, CDKN1B, MMP9, RELA

## suggesst
Genes: EZH2, NPM1

## mir1853p
Genes: MIR185, WNT2B

## stie2
Genes: ANGPT2, TEK, VEGFA

## deoxyribonucleotide
Genes: POLG, SLC25A19

## sulfonation
Genes: MEF2C, PAPSS1, SULT1A3, SULT2A1, TTR

## sh3i3guk
Genes: DLG1, KIF13B

## cavitating
Genes: COA8, NDUFS1

## interna
Genes: ADAM28, BMP1, LOXL2

## drb11301
Genes: HLA-A, HLA-B, HLA-C, HLA-DRB1

## mov
Genes: MTARC2, SUOX

## birdshot
Genes: HLA-A, IL17A, KIR2DS2

## stduy
Genes: FOCAD, IL4, SERPING1

## tuberculin
Genes: CD4, CREB1, CXCL10, IFNG, IL17A, IL23A


Collection: GeneRIF Biological Term Annotations
